Organism: Rattus norvegicus
Source: miEAA, GO Annotations indirect mature

microRNAs (1):
rno-miR-542-3p

microRNA set: positive regulation of killing of cells of another organism (GO:0051712)
